Relations of Homo sapiens PRAME in curated interaction databases, through Pathway Commons

PRAME interacts with AARSD1 (IntAct) [PMID 25036637]; AMMECR1 (BioGRID) [PMID 33961781]; AP5S1 (BioGRID) [PMID 33961781]; AR (BioGRID) [PMID 32814769]; ASXL1 (BioGRID) [PMID 32683582]; AZIN2 (IntAct/BioGRID) [PMID 28514442, 33961781]; B4GALT2 (BioGRID) [PMID 33961781]; BAG2 (BioGRID) [PMID 22912744]; BRCA1 (IntAct/BioGRID) [PMID 29656893]; CCDC28B (IntAct/BioGRID) [PMID 27173435]; CCNF (BioGRID) [PMID 36114006]; CDKN2A (BioGRID) [PMID 33504946]; COPS2 (BioGRID) [PMID 26186194, 33961781]; COPS3 (BioGRID) [PMID 33961781]; COPS6 (BioGRID) [PMID 33961781]; CUL2 (IntAct/BioGRID) [PMID 21145461, 21822215, 22912744, 23460923, 26186194, 28514442 and 1 more]; DAAM2 (IntAct/BioGRID) [PMID 28514442]; EEF1D (IntAct/BioGRID) [PMID 28514442, 33961781]; ELOB (IntAct/BioGRID) [PMID 21822215, 22912744, 23460923, 31253590]; ELOC (IntAct/BioGRID) [PMID 21822215, 22912744, 23460923]; ERCC4 (BioGRID) [PMID 33961781]; EXD2 (BioGRID) [PMID 32877691]; EZH2 (BioGRID) [PMID 35380993]; F12 (BioGRID) [PMID 33961781]; FAM174A (BioGRID) [PMID 33961781].
PRAME interacts with FBXL12 (BioGRID) [PMID 24035498]; FBXO7 (BioGRID) [PMID 27503909]; FOXD4 (IntAct/BioGRID) [PMID 28514442, 33961781]; FOXD4L6 (BioGRID) [PMID 33961781]; FOXF2 (BioGRID) [PMID 33961781]; FSCN3 (IntAct/BioGRID) [PMID 28514442, 33961781]; GATD1 (IntAct/BioGRID) [PMID 28514442, 33961781]; GPR182 (BioGRID) [PMID 33961781]; GPR55 (BioGRID) [PMID 33961781]; H2AC20 (BioGRID) [PMID 23460923]; H2BC21 (BioGRID) [PMID 23460923]; H3-4 (BioGRID) [PMID 23460923]; H4C1 (IntAct/BioGRID) [PMID 23460923]; H4C11 (IntAct/BioGRID) [PMID 23460923]; H4C12 (IntAct/BioGRID) [PMID 23460923]; H4C13 (IntAct/BioGRID) [PMID 23460923]; H4C14 (IntAct/BioGRID) [PMID 23460923]; H4C15 (IntAct/BioGRID) [PMID 23460923]; H4C16 (IntAct/BioGRID) [PMID 23460923]; H4C2 (IntAct/BioGRID) [PMID 23460923]; H4C3 (IntAct/BioGRID) [PMID 23460923]; H4C4 (IntAct/BioGRID) [PMID 23460923]; H4C5 (IntAct/BioGRID) [PMID 23460923]; H4C6 (IntAct/BioGRID) [PMID 23460923]; H4C8 (IntAct/BioGRID) [PMID 23460923].
PRAME interacts with H4C9 (IntAct/BioGRID) [PMID 23460923]; HEATR1 (BioGRID) [PMID 33961781]; HNRNPC (BioGRID) [PMID 22912744]; HNRNPF (BioGRID) [PMID 22912744]; HNRNPH1 (BioGRID) [PMID 22912744]; HNRNPM (BioGRID) [PMID 22912744]; IFT81 (IntAct/BioGRID) [PMID 26186194, 28514442, 33961781]; IGHM (BioGRID) [PMID 33961781]; KDM1A (BioGRID) [PMID 22912744]; KRT81 (BioGRID) [PMID 33961781]; LAGE3 (BioGRID) [PMID 22912744, 33961781]; LINC02875 (BioGRID) [PMID 33961781]; LOXL4 (BioGRID) [PMID 33961781]; METTL14 (IntAct/BioGRID) [PMID 29507755]; METTL3 (IntAct/BioGRID) [PMID 29507755]; MFSD4A (BioGRID) [PMID 33961781]; MLST8 (IntAct/BioGRID) [PMID 26186194, 28514442]; MOV10 (BioGRID) [PMID 22658674]; NEDD8 (IntAct) [PMID 21822215]; NFKBIL1 (BioGRID) [PMID 33961781]; NOL11 (BioGRID) [PMID 26186194, 33961781]; NPM1 (BioGRID) [PMID 16179254]; NPTN (BioGRID) [PMID 33961781]; NPY2R (IntAct/BioGRID) [PMID 28514442, 33961781]; NSUN5P1 (BioGRID) [PMID 33961781].
PRAME interacts with NUDCD3 (IntAct) [PMID 25036637]; OSGEP (BioGRID) [PMID 22912744, 33961781]; P2RY8 (BioGRID) [PMID 33961781]; PIAS4 (BioGRID) [PMID 33961781]; PLEKHG7 (BioGRID) [PMID 33961781]; PML (BioGRID) [PMID 16179254]; POTEE (BioGRID) [PMID 33961781]; PRC1 (BioGRID) [PMID 31586073]; PRKN (BioGRID) [PMID 26186194]; PSMC4 (BioGRID) [PMID 22912744]; PSMD2 (IntAct) [PMID 25036637]; PTGES3L-AARSD1 (IntAct) [PMID 25036637]; QTRT1 (IntAct/BioGRID) [PMID 26186194, 28514442, 33961781]; RARA (BioGRID) [PMID 16179254]; RBX1 (IntAct/BioGRID) [PMID 21822215, 22912744]; RDH8 (BioGRID) [PMID 33961781]; RFC4 (BioGRID) [PMID 22912744]; RNF4 (BioGRID) [PMID 29180619]; RPL10 (BioGRID) [PMID 22912744]; RPL22 (BioGRID) [PMID 22912744]; RPS13 (BioGRID) [PMID 22912744]; SIRT6 (IntAct/BioGRID) [PMID 28514442]; SNRPB (BioGRID) [PMID 22912744]; STK19 (BIND/IntAct/BioGRID/HPRD) [PMID 14667819]; SUGT1 (IntAct) [PMID 25036637].
PRAME interacts with TACSTD2 (BioGRID) [PMID 33961781]; TP53 (BioGRID) [PMID 32807901]; TP53BP1 (IntAct/BioGRID) [PMID 29656893]; TP53RK (BioGRID) [PMID 22912744]; TPRKB (BioGRID) [PMID 22912744]; TRMU (BioGRID) [PMID 33961781]; UBC (BioGRID) [PMID 21822215]; UBE2F (IntAct) [PMID 19549727]; UBL4A (BioGRID) [PMID 22912744]; WDR86 (BioGRID) [PMID 33961781]; WDR90 (BioGRID) [PMID 33961781]; XRN2 (BioGRID) [PMID 15231747]; ZNF408 (BioGRID) [PMID 15231747]; ZNF562 (IntAct/BioGRID) [PMID 26186194, 28514442, 33961781].
PRAME is in a complex with CUL2 (IntAct/CORUM) [PMID 14681455, 21822215, 22649776, 22912744, 23460923, 27222660]; ELOB (IntAct/CORUM) [PMID 14681455, 21822215, 22649776, 22912744, 23460923, 27222660]; ELOC (IntAct/CORUM) [PMID 14681455, 21822215, 22649776, 22912744, 23460923, 27222660]; LAGE3 (CORUM) [PMID 22912744]; OSGEP (CORUM) [PMID 22912744]; RBX1 (IntAct/CORUM) [PMID 14681455, 21822215, 22649776, 22912744, 23460923, 27222660].